GO term: plasma membrane bounded cell projection assembly
Species: Danio rerio
Database: Gene Ontology annotations
Description: Formation of a prolongation or process extending and that is bounded by plasma membrane, e.g. a cilium, lamellipodium, or axon.
Identifier: GO:0120031
Parent terms: is a cell projection assembly; is a plasma membrane bounded cell projection organization
Child terms with annotated genes: substrate-dependent cell migration, cell extension (1); lamellipodium assembly (4); microvillus assembly (1); bleb assembly (1); filopodium assembly (9); cilium assembly (242); ruffle assembly (1)
Aspect: biological process
Evidence codes: IGI genetic interaction; IMP mutant phenotype

Genes annotated directly (3):
- llgl1 (LLGL scribble cell polarity complex component 1): acts upstream of or within, IGI with prkci PMID:27249668; IMP PMID:27249668
- llgl2 (LLGL scribble cell polarity complex component 2): acts upstream of or within, IGI with prkci PMID:27249668; IMP PMID:27249668 | acts upstream of or within positive effect, IGI with prkci PMID:27249668; IMP PMID:27249668
- prkci (protein kinase C, iota): acts upstream of or within, IGI with llgl2 PMID:27249668; IGI with llgl1 PMID:27249668; IMP PMID:27249668

Further genes annotated to more specific terms (255):
dync2h1, pi4kb, cfap221, trappc14, rilp, unc119b, cep162, cfap20, si:ch211-140l13.3, cplane1, rfx2, spag1a, dnal1, rilpl2, alkbh3, plk4, dnmbp, drc4, kif2a, cfap43, cep83, ttbk2a, foxk2a, cdc14ab, zgc:112294,
rnf31, bbs9, dzip1, pacsin1b, rilpl1, poc1a, ruvbl2, mks1, cfap53, kif3b, cetn4, ift38, dnaaf2, nphp3, cc2d1a, si:dkey-26i13.8, ift46, ift56, prickle2b, garre1, cfap46, ift57, lrrc23, mcamb, dynlt5,
septin15, cdc14aa, adsl, meig1, magi3b, dnaaf10, pih1d1, tmem17, foxj1b, atp6v0d1, spata13, ift74, ift122, wdr44, snx10b, fam149b1, iqub, ttc12, ttc8, arl13a, cfap161, ift54, cep20, arl13b, asap1a,
kif3ca, cfap263, sirt2, ccdc13, zgc:77752, cplane2, mbd3b, spag16, akap12b, vgll4b, b9d1, drc1, csnk1da, pierce1, jhy, myb, bbs2, tmem231, lect2.1, pam, dnah12, tmem216, hyls1, dnah3, ezrb,
kif3cb, ttc36, cep126, cfap65, fgfr2, si:dkey-165a24.9, cp110, intu, fmnl3, notch1a, arhgef7b, dzip1l, dnai2b, cep131, arhgef9b, ttc4, cep70, mkks, ypel3, znf703, bbip1, ift172, cdc14b, rsph4a, ahi1,
ttbk2b, inpp5b, mustn1a, b9d2, rp1l1a, ocrl, dnaaf11, chmp4bb, arl3b, ift20, septin2, ttll6, pih1d2, orc1, arl3a, cfap298, si:ch211-71m22.1, foxj1a, elmo1, cfap157, ccdc39, arl6, snx10a, clxn, pkd2,
armc2, bicd2b, ttll3, dync2li1, bbof1a, dnaaf3l, cyfip1, cep19, ier2a, tmem67, poc1b, si:ch211-185a18.2, wtip, ehd3, cenpf, tmem107, srgap2, septin6, atr, slc12a8, tsc1a, ccdc40, rp1l1b, tpgs1, rabep1,
gsna, tmem237a, elmod3, cfap206, fgd1, ehd2a, fibpb, fsd1, si:zfos-741a10.3, hoatz, bbs5, gorab, si:dkey-224e22.2, yif1b, cfap61, inpp5e, aif1l, ruvbl1, ift88, cldn7b, fto, cep104, agbl5, dnai4, stk36,
wdr35, tekt4, pcdh15a, zmynd10, tead1a, ttll1, fgf8a, wdr11, tead3a, cep41, ptpdc1b, ccdc28b, foxk2b, amotl2a, cibar1, robo4, wdr19, ubxn10, cep89, vangl2, tmem138, catip, dld, tekt1, kif3a,
bbs4, shtn1, rpgrb, kif2c, pacsin2, itga8, cep120, ptpdc1a, csnk1db, tekt3, drc9, dnaaf1, odad3, ift70, yap1, cdh2, cdk20, ttc39c, chmp4ba, drc2, odad4, pcm1, tbc1d32, tmem237b, ak5,
daw1, dnah7, tbc1d31, rsph9, cntrob
